Organism: Homo sapiens
Source: Enrichr library Rare Diseases AutoRIF ARCHS4 Predictions
Set type: genes associated with a disease
Resource: https://amp.pharm.mssm.edu/geneshot/

Genes (200):
C1RL C6 CYP4F12 AADAC RXRA SLCO1B1 ALDH2 IL13RA1 PAH ARHGEF10L GCKR ITIH3 TMPRSS6 APOC1 KNG1 TDO2 RP4-608O15.3 SERPINA7 KHNYN SLC39A14 RP11-407N17.3 PROC APOC4-APOC2 PCK2 PLG
HPX ALDH1L1 ASGR1 NR1I2 TMT1A ACSM5 CYP2D6 ALB F5 ADH1A RBP4 GPD1 BHMT2 FGL1 SLC22A1 APOC3 ENTPD5 SLC22A7 HRG SERPINF1 CYP4F2 CFHR2 INHBC CYP4A11 ACSM2B
SNTB1 VTN ALDH4A1 CYP2E1 CYP27A1 TMEM176A HNMT UGT2B10 MLXIPL SLC28A1 SEPHS2 C3P1 ACSS2 CEBPA SEMA4G ARG1 F9 SERPINA1 MAOB HAO1 A1CF MAOA C9 CREB3L3 SELENOP
SERPINA11 ADH1B MTND4P20 POR KHK SERPINA5 APOM NUCB1 F7 TM4SF5 ORM2 PC SLC25A47 GPT CYP2C9 PCYT2 ANG ABCG5 OTC SERPINC1 FGG CYP2C8 FMO5 EHHADH LDHD
C8B SLC2A2 ORM1 HSD17B6 ABCG8 C5 EPHX1 CERS2 UGT2B4 CFB HAO2 PCK1 C4A ABCC6 SEC16B ABCC2 CYP2C18 C4BPA F11 C3 ACOX1 FTCD APCS PIPOX SLC38A3
SMLR1 RETSAT PRODH2 RP11-903H12.5 MTARC2 CFI MST1 A2M APOA5 AKR1C4 SLC5A9 UGT1A4 C2 DPYS C8A SERPIND1 ACAA1 ADH6 AOX1 ATRN RP5-966M1.6 FGA SERPINF2 PON1 AMBP
AGXT BAAT GLUD1 APOC2 ASGR2 HPR ABCB4 UGT2B7 CFHR5 CYP8B1 F2 AHSG STBD1 APOH HYAL1 TMEM37 ACOX2 GLYCTK FABP1 CES2 AGPAT2 TF TMBIM1 ACSL1 CPB2
MAT1A NR1H4 ITIH2 ANGPTL3 FGB H6PD AGT GJB1 HP C4B ITIH4 HGD HNF4A HPD SERPINA4 G6PC1 ADH4 SAA4 F13B MST1P2 AFM MBL2 HPN HGFAC ITIH1

Set: Pyruvate carboxylase deficiency
